# Gator complexes (SEA)

Organism: Drosophila melanogaster
Source: FlyBase gene groups

Gator1 complex (GAT1) (3):
Nprl2, Iml1, Nprl3

Gator2 complex (GAT2) (5):
- Wdr24 (WD repeat domain 24)
- mio (missing oocyte)
- Wdr59 (WD repeat domain 59)
- Nup44A (Nucleoporin at 44A)
- Sec13 (Secretory 13)

Identifier: FBgg0000050
Parent terms: subgroup of Intracellular transport coat, scaffold and adaptor proteins (ITCSAP)
Child terms with annotated genes: Gator1 complex (GAT1) (3); Gator2 complex (GAT2) (5)
